# membrane-enclosed lumen

Organism: Homo sapiens
Source: Harmonizome dataset COMPARTMENTS Experimental Protein Localization Evidence Scores
Set type: cellular component
Association: protein-cellular component associations by integrating evidence from experimental studies
Measurement: association by data aggregation

The enclosed volume within a sealed membrane or between two sealed membranes. Encompasses the volume enclosed by the membranes of a particular organelle, e.g. endoplasmic reticulum lumen, or the space between the two lipid bilayers of a double membrane surrounding an organelle, e.g. nuclear envelope lumen. (Gene Ontology, GO_0031974)

Genes (991):
NOLC1, RRP1B, RRP1, DDX21, KRI1, NOP58, UTP6, CFAP97, EBNA1BP2, PLPP4, RSL1D1, CTSB, NOC2L, AKAP4, CCDC86, NFKBIE, IP6K1, DNTTIP2, IFI16, ANKRD40, RIF1, CCDC136, PES1, SURF6, SURF2,
RPUSD3, INTS4, ACTL6B, DCXR, RAD51, MRM2, ODF2L, GNL2, MKI67, ZNF519, NDE1, SRFBP1, ACAP2, TBL3, DKC1, NOP56, CRBN, UBTF, NOP53, CDHR3, TUT4, NOP14, XRN2, ACTL9, POLR1G,
ARHGAP11A, SYNJ2, LRRC71, POLR1A, NIFK, TNFAIP1, OSCP1, NUCLEOLIN, RESF1, BMS1, USP36, DDX18, FMR1NB, POLR1F, EXOSC9, PCGF5, GTPBP4, CC2D1A, CDKN2A, MEOX1, ZCCHC7, POLR2F, PDCD11, BYSL, CFAP95,
SUB1, KRR1, USF3, BRF2, RRP15, BCLAF1, GINM1, FNBP1, EIF3F, ZNF507, TCOF1, SPATA32, BRIX1, TTF1, KNOP1, WDR3, NPM1, C10orf95, PUM3, NSRP1, BPGM, ZNF800, ETV4, KDM5D, NSMAF,
NOP2, RIMKLA, MPHOSPH10, FSAF1, C8orf48, SMARCA4, KRT80, SUPT20H, CCDC59, CPS1, ZSCAN1, SLC35F4, EXOC4, HMGXB3, CCDC137, ZNF669, GSTM3, CATSPERQ, FRMD8, CPNE3, LSM7, ATXN7L2, ZBTB43, EEFSEC, NIBAN2,
PDRG1, TREX1, NCF2, PDZD8, OSGIN2, IRAK4, ANKEF1, OTULINL, PDLIM5, ATXN2, CCDC61, IER5, PPFIA3, BUD23, MRPL53, SEPTIN5, NEK1, NPM3, ARFGAP2, TSPOAP1, TRO, CUTC, DUS3L, FIGNL1, SDR9C7,
VWA5B2, PUS7L, MED27, MED21, GLCCI1, ZBTB5, NUAK2, NUAK1, C1orf50, USP28, BNIP2, H1-10, MTDH, DYRK1A, THAP6, HOMER2, CXXC5, ATE1, TSG101, FIRRM, PDIA5, MCEE, OSBP, TXNDC2, PRMT7,
LRWD1, HEATR1, HEATR3, N4BP1, KALRN, ADM, TMEM120B, DHX57, PRMT5, ZNF668, SLBP, GCKR, ZSCAN25, PNKP, CHCHD1, TUB, COX10, RABGAP1L, PPP2R3A, CA13, HEXD, ACTL7A, SPNS1, WDR55, MACIR,
TACC2, IRS1, DNTTIP1, TRA2A, ECHDC3, GFPT1, BHLHE40, ANKS6, ERMP1, ATF3, RPL34, RPL26L1, DIMT1, SLC28A3, ZNF320, ATP8B2, MAGED2, PLK4, PLK1, CCDC34, CCDC38, ENSA, KIF2B, TMEM143, RPS3A,
URB2, ZBTB33, ZBTB37, TRIM41, SREBF2, SMIM8, EHBP1L1, CSNK1D, BMAL2, ZNF354A, HMGN2, HMGN5, MON2, PFDN2, PFDN1, S100A2, ATG10, FAM174C, PEX14, ZNF106, LRCH2, LRCH1, PRKAB1, PJA1, ABCF2,
ABCF3, HIF1A, NOC4L, C19orf25, DCUN1D5, RPS19BP1, TIAM2, GSKIP, ZNF75A, LARS2, ATPAF1, CCBE1, OSBPL3, FAM3A, MT-ATP8, CCDC148, CCDC149, LCORL, OLIG2, NOL6, STAG3, CCT5, SNAP25, SIRT7, SIRT2,
CRYL1, VRK1, COA4, RBM3, HAUS7, UBE2T, SWI5, TSEN15, SNX7, NOL8, DENND5B, RPP30, TCHHL1, RPP38, RPL13A, SLC30A5, HMGA1, MED16, MED12, SNX5, NAA10, SEPTIN7, LY6K, COL13A1, MBIP,
IQGAP3, TXNRD1, LTV1, SMC6, CCDC88C, NCAPD2, ZNF687, METTL5, METTL1, TOX4, ANAPC11, MYC, TRMT1L, ABHD14B, AATF, DTD1, CYB5D2, VSIG4, TEX264, TAF13, GATA3, FRMD4B, HSPA12B, MRPS31, SPC24,
TERB2, DNAL4, NUB1, NFATC3, ATP2B1, GSS, P3H1, NOP16, MIS18BP1, CRACR2A, KDM4A, DTYMK, STK24, CCDC127, GLI3, ORC1, CHLSN, ARFIP2, STARD7, SAMD15, CMAS, PGRMC1, SOCS7, SANBR, PPM1B,
PPM1E, NLK, GON7, RECQL5, RNMT, NFIC, YAP1, FKBP5, GORAB, PIM1, GRAMD2A, CDV3, PRRC2C, PHF12, VGLL4, VGLL3, QTGAL, SPRY3, TGDS, YIPF6, SAPCD2, NFIB, NOM1, ZNF77, ZNF76,
ZNF71, ALDOC, BMPR1B, STAT1, NIN, LINGO2, RPL10A, RRS1, CRAMP1, HTRA2, RPL21, RPL26, SNAPIN, SEPHS2, TMEM42, DMAC2, RPN1, SRPK2, DAP3, TTK, ARMC9, HJURP, ACSL5, AP1AR, NEURL4,
ACTA2, SP110, RBL2, BCAM, HS1BP3, STX16, STX17, LSM3, RSPH4A, SLC1A3, LPIN1, ZMYM4, XKR4, ELAVL1, PHRF1, MLH1, CRY1, TMA7, PIGR, PIGO, TIMCC, SRSF9, SRSF5, NDRG4, MYBL1,
FAM32A, DNAJC8, DNAJC6, RNF157, DDX46, DDX47, DDX49, SNRPA, ATP9A, RRP36, SMPDL3A, SHC1, SERGEF, TAOK2, ANGPT4, CDK5RAP3, EIF2B5, RETSAT, RRN3, ZNF16, DTL, ATP6V1F, GCLC, BTN3A3, NELL2,
RAE1, ARID3A, ZCCHC2, ZCCHC9, PARP2, CYB5R1, BCAR1, LURAP1L, SIX1, MCM10, CAMK4, SLFN13, RCOR3, PTMS, GOLGA3, ABCC4, ABCC8, BAZ1B, NUSAP1, CD2, SEPTIN2, TIMM13, UBLCP1, PRSS12, ING1,
SUMO1, POLR2G, RBMX2, ULBP3, TMA16, MRPL3, MRPL4, SH3PXD2B, FAR2, MTMR4, TACSTD2, DEPDC1, IWS1, TRMT5, TRMT6, A2M, PODXL, TIFA, RPL19, RPL18, RPL13, ICE2, STXBP1, DEPDC7, UTP23,
HMCN1, RPS11, MLLT1, THUMPD3, RBBP5, RBM34, RBBP8, RBBP9, ATP6AP2, FEZ2, IFI27L2, RMC1, HINT3, RNASEH1, DMP1, KCNC4, ZSWIM1, LRP12, INO80C, INO80E, WASL, TRIM68, STAR, REXO4, REXO2,
LTBP1, TFPT, TLE1, LSM14B, SIGIRR, TNFRSF21, TRIM52, DIAPH3, KIF3B, CAGE1, C22orf46P, ATRX, RPS23, RPS26, C2CD4B, RABAC1, PHF2, GNL3L, TMEM131L, GAR1, GTF3C1, SPATA2, SRP54, PHAF1, SLAIN2,
FAM193B, BCL2L1, CKAP5, PAGE1, CTTNBP2NL, PFKL, PHF6, CLDND1, COQ5, PHF3, FBXW10B, FBH1, ZCCHC10, DDX24, RNF125, MRPL17, KLK10, PTDSS2, THYN1, SSB, ZNF593, MRI1, HELQ, ANKFN1, RAB29,
DAB2, SFR1, ZNF428, NUP155, NUP153, LIAT1, ZNF146, ZNF140, MS4A8, TEKT2, CDCA8, KXD1, DHX9, EFCAB7, MYBBP1A, HEATR5B, BMAL1, S100A13, TYMSOS, BTNL8, PXMP4, PRSS8, GPBP1, KIF9, OTUD7A,
PSMD1, KDM7A, RNF111, ZC3H14, UTP3, STON2, EDN1, AHDC1, MALT1, ZFAND2B, MAN1A2, CERS5, ATP2C1, TRAPPC11, MXI1, TBC1D13, GLOD4, ACVR1, ZNF622, FEN1, RPL3, RPL5, RPL4, RPL9, RPL8,
EEF1D, MPND, FOXJ2, CIPC, OARD1, ZSCAN16, SMIM20, ZNF787, RNFT1, PCNX4, SCML1, SCML2, SUPT16H, EDF1, MRPS18C, VPS25, C1orf159, MKRN2, ABTB1, FOXM1, PSMD10, RDM1, GPR157, EZR, ACTN4,
ACTN1, ACTN2, ZNF415, RIN2, HDDC2, KLHDC4, SERPINB1, OSR1, KLHL18, CAPS2, ANAPC5, NSD2, AGPS, EEIG2, CHMP6, KCTD17, FAM204A, WDR18, WDR12, EFCAB14, EFCAB13, ADIPOR2, REG1B, REG1A, OPTN,
FKBP14, SORBS1, MCL1, TTC27, TTC28, TP53I3, PIMREG, CCDC175, LRRC23, LYAR, PTPN18, ERGIC2, FKBP15, FBXO11, CDC42EP3, RSRC2, MGA, MPHOSPH6, MPHOSPH8, LAMB3, DYNC1I2, PCSK7, NDEL1, ILF3, MAP1S,
STEEP1, PHACTR2, PSMD13, WDCP, DCTN3, TSR2, ARL2, RBM28, KBTBD2, KBTBD7, TPPP3, CAMSAP1, PPIB, PPID, RRP8, LRRC7, DCTN6, SPTY2D1, KDM2A, NTMT2, CCDC106, SGF29, EXOC3-AS1, CAMLG, MAP2,
LRP4, MKNK2, ZNF275, ZNF276, ABCB8, AGAP2, TXN2, RPL7A, H1-2, MRPS9, AEN, TAF4B, CYTH1, NLE1, SIPA1, TRIM3, ZFHX4, MOB2, EXOSC10, LEUTX, SOS1, CAB39, USP6NL, RPAP2, PNO1,
RPAIN, PWP1, PWP2, AFF4, CTSV, FANCG, UBXN11, IDI1, RYK, RTF2, MAP3K9, MDN1, MED8, SLIT2, XPO6, IQSEC1, EEF1B2, STN1, STAG2, NRG2, SNX15, SNX16, POFUT1, AMPD3, UTP18,
EN1, ELL3, POLR1B, TRAF6, RCN2, GPRC5B, SMARCB1, SUCO, CSTB, AXIN1, PITX1, RUSF1, KIF1B, GALNT6, CRELD1, BPTF, DNAH5, DDX55, DDX51, DDX50, DDX52, RIOK1, ALG14, ESF1, SLC38A10,
KCTD6, NXF1, SS18L2, ZNF404, DDAH1, SPIN4, POPDC3, ZNF397, AFG2B, SGMS1, C2CD2L, TXN, PAPSS1, DCAF10, DCAF13, DPH6, MED12L, TOP2A, S100A3, TPCN2, ACAT2, PPP1R7, NOVA1, PSTK, PRDM10,
CAPG, CHD2, CHD3, RASSF4, MYO10, MRPL23, CDK12, MMP24, PELP1, CDKN1B, LARP4, RAPGEFL1, RNF8, SMDT1, C1D, METTL25B, GET3, LBX2, CSKMT, B3GNT5, DNAJA2, RAC1, LARP4B, NBEAL1, PRDM1,
C12orf43, DNHD1, KANSL3, TRIB3, MIF4GD, MEAK7, ARID5A, FLOT2, IDH3G, CMSS1, FTSJ3, MYL5, CFLAR, DPYSL2, ATG4A, BEGAIN, ZC3H15, THSD4, ETV6, BORA, MAP2K5, PBDC1, CLEC16A, VPS50, FGF5,
SLC19A2, MRTO4, PBXIP1, MTCL2, C11orf68, TRDMT1, SPATS2L, DTWD1, ATP5PD, ACADVL, MRPL40, APBA2, CDCA7L, ALAS1, LIG1, TMEM187, USO1, AKAP11, ABHD3, UTP11, DNAJC28, PPDPF, CALML5, ZFP64, WDR74,
ZNF670, RIOX2, PDCD7, NUFIP1, MIX23, VCF1, UBFD1, SCAF11, CFAP36, ATOSB, ATOSA, VILL, NSUN5, CDC5L, TCEA1, ERICH1, SMAD7, PHLDA2, LRRC40, LRRC47, PYCARD, VAX1, THAP12, RREB1, TFAP2C,
TMCC1, CCM2, COIL, MARCKS, SPG11, LLGL1, FNDC9, XPC, PPCS, OSER1, NCKAP5, UBR3, AGPAT4, PTPN6, EVC, MSL3, SYTL3, DGAT1, CECR2, TICAM1, GALNT11, SCAND3, TEX35, SMG6, CPT2,
HOMEZ, INPP5J, BARD1, NOL11, EIF3A, EIF3L, KIF18B, KRABD3, GSTO1, GSTO2, GRWD1, ZBED5, DDX10, APOL6, STOX1, IPO9, SLC7A5, PARN, PRRX1, SKP2, INCENP, TULP3, TBCA, AK9, WDFY3,
TBC1D20, FADS3, CMPK1, TMX1, AKR1A1, FSTL5, USP37, NGDN, MMP9, CERCAM, STARD13, PAFAH1B2, PELO, GREB1L, DLG3, PSPC1
